Organism: Mus musculus (genes given as human orthologs)
Source: Harmonizome dataset Allen Brain Atlas Adult Mouse Brain Tissue Gene Expression Profiles
Set type: tissue
Association: gene-tissue associations by differential expression of gene across tissues
Measurement: gene expression by in situ hybridization

High expression (426):
KIF3B, PTGER1, OSM, RGP1, EXOC3L1, FBXL8, TMEM169, KCNJ13, SMIM19, CC2D1B, BPIFC, RENBP, ZNF597, GARS1, C3orf62, PRSS58, ACO2, TFDP2, MRPL20, WNK1, ZBTB18, GHITM, ZMAT1, ZDHHC3, HIBCH,
MPC2, ST13, TENT5D, FANCI, MS4A5, ATP23, ZNF212, PYROXD1, PTRHD1, TSEN15, FERMT3, SQSTM1, DMAP1, RABGEF1, SEC13, ATP6V1G3, FGD1, NFASC, ZNF398, MRPL34, AHCYL1, CFAP96, UBL3, MVB12B, CPEB3,
KCNJ10, ATG2A, TREX2, ZFAND1, MMP2, HELQ, NDUFB3, C1R, RPP14, NPB, SIGLEC1, NAPB, SMAD6, TIMM21, LRR1, SFTPC, NAALAD2, THNSL1, SVIP, SEC14L4, CCDC126, MRPS2, DNAJC18, KRT73, TRADD,
MECR, DDX49, ITGA9, TMEM102, OSBPL7, MGMT, GPR107, NR1D2, SLC60A2, FBXO5, IKBKG, LPCAT2, COX11, C9orf50, NAF1, WTAP, SLC2A9, LYSMD2, CCDC85B, TNK2, SAXO6, HCCS, LRPPRC, VAMP8, BCAS1,
PLP1, ACTA1, WDTC1, XAF1, CABLES2, PRKAG1, DDX56, SIGLEC8, NGDN, RBAK, SKA2, DTNB, PARP2, CEP290, MEP1B, GGA3, S1PR2, OR10W1, PIGO, IL1A, PLCD4, SLC9A1, BCL2, TAL2, MRPS11,
CSNK1D, SALL4, ITFG1, MORC2, PHOSPHO1, MPC1, RECQL, NARS1, MTA3, CCDC42, TRMU, UBE2R2, MRPL47, NIPBL, PHPT1, DAXX, KLHL6, FSIP1, SMYD4, SHISAL2B, FOXR1, GLIS2, MRS2, FKBP7, ABCA5,
INSR, LRRC3C, RUVBL2, GPR183, ORC1, NDRG1, JAKMIP2, PLD1, FITM2, FBLN7, KIF2B, ASAH2, CCDC102A, H2AZ1, HPD, DDX51, PKN3, NSD1, FANCM, MYO6, TSEN54, IBA57, ADAMTS3, SSRP1, CHCHD7,
C5AR1, WDR59, SPATA21, RRAGB, ELMOD2, PRMT9, INTS1, TEKT5, NAALADL1, KLHL40, MRPL52, LOC100129361, C8orf82, MRPL3, FBXO40, NCR1, PHF24, ASXL1, PLPP5, MRPS9, GLS2, MED28, FRMD5, ZZZ3, RALGAPA1,
ACSS2, HMGXB4, S100A13, MRPL54, HAT1, ESRRG, NOL9, DIP2A, CCDC68, NIF3L1, CLDN14, UFM1, SIX6, ADAM32, SLC37A4, ASXL2, SCGB3A1, NIBAN2, ATF1, KCTD8, PAQR4, DPYSL3, EPC1, MIPOL1, CENPL,
SELENOP, ATP5MG, KCNA1, STPG3, ZCCHC4, DDX52, RCBTB1, ENPEP, PEX5L, ITPR2, FUT9, SENP5, SNRPD1, RNASEH1, PPIG, PDE12, OR13G1, GTPBP3, TMEM242, MUTYH, CPM, ZNF146, OCEL1, TDP2, P2RY2,
DIS3, NEK4, GPR157, NFKBID, CCDC121, TRNP1, CST9L, PITRM1, SP7, DUSP28, ZNF367, COPS9, LRRC26, MOB2, ODF1, BRS3, FDXR, FBXO24, STAM, POLM, COLEC10, HSP90AB1, CHGA, CNTNAP1, TNFAIP3,
MSANTD3, KNOP1, B3GALT5, SLC45A4, NECTIN4, SIK3, KIFC3, MFRP, FGF12, ADAMTSL3, IFT88, MAP7D2, EPM2A, WDR48, OCSTAMP, PRIMPOL, RANBP3, TRIM72, CAMK2G, SIAH2, CUEDC2, CRYAB, TMEM26, HECTD1, TLK2,
MRPS10, TTK, PLEKHH1, KCNRG, SORD, PCID2, GPX4, SLC25A33, SYNJ1, SNPH, JMY, VDAC1, PRXL2A, HNF1A, IFNB1, NABP1, ANO10, TSG101, ITSN1, PIGG, E2F4, GAS2, FGF16, KDM3B, USP8,
EAF1, TOMM34, TMEM207, SHROOM4, POFUT2, CRYGN, CCDC38, NAP1L2, WSCD1, RHOF, INHBB, TCAF2, CDC37, LRRC61, FCHSD2, MAP1A, EIF1AY, ARL1, GANC, PFN2, EPC2, KANSL3, LYSMD1, NOP14, ARHGEF6,
SCRN2, TMEM232, TAS2R1, MVB12A, C5orf47, GLUD1, DDX10, ENPP2, RWDD1, MUCL3, SCRT1, RPS18, TRPM2, MRPL16, RDH14, TSC22D3, SPIRE2, TMEM126B, GNE, NAT9, DAB2, POLR1F, TGM1, MAFB, DCAF15,
STEAP1, TOP1MT, ITGA2, ZDHHC1, SLC22A15, MPHOSPH9, ABCA2, GATA1, TGM5, LRRC75B, FBXL15, AP1M1, NOD1, MRPS24, TRIM37, ANKH, SFR1, TTC33, LIPF, ZNF605, TTC23, FES, OR51E1, INO80D, IREB2,
GIMAP1-GIMAP5, KBTBD3, MTREX, PCM1, PAFAH1B1, PAQR9, GSN, RADX, EIF5B, ARL14EP, MARK1, UBQLN1, NUDT4, MREG, LMAN2, SLC38A2, NUFIP2, SLC29A2, SMIM1, GMPR, NDUFB6, INTS6L, KIAA1614, GSKIP, RRN3,
SMCO2

Low expression (303):
AKNAD1 UGT2A2 POGLUT2 RAMP1 FBXW4 SLC14A2 TAF12 ZNF354A LRRIQ4 LCN6 LRRC3B PCDH18 DGKG TPH2 ZNF667 DNASE1 PTPRU TRIP13 CHODL DMBT1 CXCL13 C1QTNF2 C11orf91 PDE3B RNASE10
TIPE3 SLC33A2 FANCB DAB1 RNF183 FLRT3 WDHD1 FOXF2 CPNE5 MYOCD KREMEN2 UTP15 RHAG PDLIM5 PPEF2 CNOT6L CYB5R4 CASP2 PLOD2 NOS3 AHCTF1 CRYL1 NXPH2 MICOS10 ARID1B
UNC5D LHFPL1 SECTM1 SLC12A7 PARD3 OPN1LW HOOK1 PNRC2 TFAP2D LTK CRIP1 REG3G SAR1A CCDC15 LIX1 EIF4ENIF1 CNGA4 C19orf44 RTCB CHD1L GHRHR PSAPL1 CDH11 CCDC27 AMELY
IRF7 PGAP1 ZIC2 NELL2 CALHM5 ALOX12 ZMYND8 CATSPERG PCDHA2 DSG4 SCN2A KCNG3 PRG2 WFDC1 RHCG PELI1 TMEM164 GTF3A CCL5 MPO ADCY6 MED1 CSF3R DCDC1 ADAM10
COL25A1 LRATD1 DNMT3L YIPF5 PRR14 LAMA4 GRIK5 CXorf66 RGMA EIF4EBP1 KCNQ5 MAGEB16 TWF2 SELENOK NT5C2 CDPF1 SCN3B BAIAP2L2 SLX9 PTGS2 OSBPL3 TRPS1 CGA CAPN10 ZFP2
MCM3 TGFB1I1 MPZL1 CYP17A1 ZNF778 ASIC2 BPIFB3 VPS33A ACTL7B OSGEP C16orf96 FERRY3 C9orf43 SLC25A38 SERPINB13 CRY2 ASTN1 RBM4B PCSK1 FCER2 EHF MBD6 CST11 TOLLIP PAMR1
NLGN2 FZD6 PER1 CSF2RA CCN4 IYD PRDM1 NT5DC3 MANSC1 SLC25A35 CXADR UQCRQ SHC2 DNAL4 RNF186 FBXL16 SPINDOC SHC1 MMP17 EXOC6 UBE2G2 MAS1 GPR146 TREM1 PDE5A
TMEM183A ALG9 GNAT2 PSME1 ID2 GNG12 RFX3 PRRC1 PPRC1 EPHA2 MIS12 EXT2 DAGLA LHFPL2 VANGL2 IGSF8 MARVELD1 GSTO2 GNAO1 ADAMTS9 HPCAL4 MFSD2A FBXL19 PDILT CPA5
IGFALS LRRC10 RELN CCDC17 MSR1 VAMP2 KCNE3 CNIH3 GEMIN4 LRRC15 MAB21L3 BCAT2 FAH BPIFA3 DNASE1L3 SYN2 HDDC3 SPATA2 BEX4 NTSR2 MCFD2 TSPAN10 AHSG FBXL6 SYNPO
SPINT1 SRSF2 CIDEA RASL11A BPIFB4 SLC6A6 COMMD1 ADRA2B SAG FAM76A CLEC1B DICER1 C20orf141 JPH4 CPSF7 POU5F1 HES1 WIZ MYT1L GSTM1 IFT54 SLC2A4 MORN3 AATF PCDHB5
SLC36A2 NUPR1 RTN4RL1 CPNE7 OAF RBM12B COMMD3-BMI1 RTL4 STAB1 MAOB CIAO3 EPHA7 CENPM BTN2A2 BBS1 ANKS4B PTX4 KITLG TMEM220 SERPINA11 PRR12 RFLNB SRSF9 PEX12 KNL1
VAX1 SESTD1 MICAL1 SENP7 KCNT2 TMEM64 TSPAN15 AKR1B10 UTS2B EMC3 PRKG2 MED7 EFHB POPDC1 GRN ATP11B GNB1L DCAF7 CEACAM20 NBEA ANKRD1 NOB1 HSF5 DLX6 FOXJ2
STX5 HIF1A H2BW2

Gene list: superficial stratum of r4Ve
